Organism: Homo sapiens
Source: Harmonizome dataset Phosphosite Textmining Biological Term Annotations
Set type: biological term
Association: protein-biological term associations by occurrence of biological term in abstracts of publications describing phosphosite on protein
Measurement: association by text-mining

Genes (68):
IGF1R G6PD JAK1 MAPK3 STAT1 ARHGAP5 STAT4 PTK2 BASP1 SLC25A4 WASF2 PTPN1 PAK1 ZAP70 RAD51 AKT1 STAT5B ITPR1 ABL1 CYP19A1 TEC BMX RET RHOU WAS
ADRB2 SRC CAV1 MUC1 ESR1 RPS6KB1 RPS6 CD46 PXN CDKN1B SIVA1 NOS3 RPLP2 BLK ABL2 PTPRE PTPN18 PRKN ERBB3 PTK2B BTK CRKL CD19 MAPK1 ERBB2
STAT2 L1CAM WASL BCAR1 STAT3 MPZ EIF2AK3 SHC1 PTK6 CCDC88A ERN1 CREB1 EGFR EIF4EBP1 NFKBIB ARRB2 TNK2 CDK5

Gene set: nonreceptor
